Transcription factor: SPI1 (Spi-1 proto-oncogene)
Species: Homo sapiens
Database: ChEA3 tissue library, liver
Content: genes co-expressed with the factor in samples of this tissue

Co-expressed genes (300):
MMP9, C5AR1, KLF2, MMP25, ELANE, AZU1, DEFA1B, LTF, IGHV3-72, OSM, PRTN3, CTSG, PRRT4, CEBPE, HK3, SLC11A1, CA1, MLNR, DEFA3, NCF1, CH17-60O17.7, RETN, NCF1B, DEFA1, PGLYRP1,
IGHJ3P, OSCAR, WAS, MPO, OR2B11, IGHV3-54, RP11-1166P10.8, MTCYBP22, DOK3, OTUD1, DEFA4, IGHG2, SLC38A9, GPR84, EGR4, IGHV3-7, NLRP3, FMNL1, PRAM1, IGHA2, MMP8, APOBR, GPR132, NFAM1, BPI,
IL1B, FBXL14, LLNLF-173C4.2, RAB44, LILRB2, RP11-229P13.27, IGHV3-71, LILRB3, CD83, C15orf40, CEACAM4, RP11-192H23.4, IL1R2, CFAP144P2, IRS2, IGHV3OR16-9, IGHJ3, IGHJ2P, F8A2, FCAR, CEBPB, SLC15A3, NTNG2, LMTK1, IGHJ1,
RELT, IGHV3-25, TNK2, FOSB, GMIP, IGLV3-6, ITGAX, CSF3R, ITGAM, NCF1C, IGHV3-76, HCK, IGHV3-35, IGHV3-23, FUT7, CCL3L3, FPR2, RASGRP4, CTB-14A14.1, IGHA1, EGR1, FPR1, IGLV8-61, GPR15, MXD1,
ARHGAP4, PLK3, IGHJ2, IGHV3-47, IGLV7-43, RP1-85D24.3, MS4A3, IGHV3OR16-16, MEFV, TNF, NCF4, AC010184.1, LRRC25, TLNRD1, IGHV5-51, MAP1S, IGHM, FOLR3, IGHV4-4, IGHV2OR16-5, AC018755.18, IGHV3-19, IGHJ4, SERPINB10, PLEKHO2,
FGD2, TAMALIN, IGLV10-54, ARRB2, CCDC88B, RP11-398A8.2, IGHV3-38, RIN3, HLA-DPA2, IGHV3-6, RP1-229K20.5, IGHV3-60, IGKV7-3, SEMA6B, CLEC4E, CH17-224D4.2, CSF2RB, NR4A1, FAM157A, SH2B2, KLF4, TNFAIP3, MIDN, RGS19, GPR27,
IGHV1-45, AGAP2, RP11-644F5.17, IGHD3-22, CD163, ATP2A3, SLC43A2, JUN, ALOX5, ACOD1, IGHV3-66, IGHV3-41, RP11-361F19.1, RGL4, SEMA4A, CH17-212P11.4, RP11-326K13.2, HBD, IGHEP1, CYTH4, CXCR1, IGHJ5, HSPA7, MARK2P14, RP5-1125M8.3,
CCRL2, JAK3, LL22NC03-88E1.18, CEACAM8, NCF2, ZCCHC13, IGHV3-15, FRAT1, TRPM2, IGHV3-75, OR1I1, RP5-892F13.2, AC005040.3, ELL, B3GNT8, PADI2, IGHV3-52, IGKV1-22, CEND1P1, AP5B1, IL17RA, CD177, CFP, ZC3H12A, MAFB,
IER5, NLRP12, TRIM77BP, CCL3L1, C10orf55, SLC4A1APP2, STX11, C1QC, TREM1, EIF4A3P1, IGHV3-74, PLCB2, NRROS, RNASE2, TNFRSF1B, IGKV2-38, CLEC5A, IGLV3-27, ATG2A, ZNF877P, MTND1P18, ADGRG3, FCN1, IGLV3-9, KNOP1P3,
VAV1, IGLJ3, BAG3, RP11-326A19.2, IGKV2-24, CSF1R, VSIR, IGHVII-22-1, RP11-12A2.1, ZYX, PNPLA1, DEDD2, MYO1F, IGHV3-62, MEF2B, PEAK3, PLAUR, BCL2A1, IL10, EHD1, SF3A2, LINGO3, PRSS57, AC103563.5, RP5-1136G13.1,
CAMP, ADORA2A, MZB1, FCGR3B, TRBV23OR9-2, OR6N1, RP11-815I9.3, IER2, GFRA2, SIRPB1, LCP2, IGHV3OR16-13, RP11-65B23.3, RP11-74D3.2, PTAFR, SBNO2, DYNLT4, OR6K3, NFKBID, OLIG1, AC136616.2, SHKBP1, DEFT1P, FBRSL1, RP11-476J6.1,
CORO7, AKNA, IMMP1LP3, RP11-226F19.1, FGR, SIGLEC5, LSP1, ASTL, KRTAP17-1, GRK6, OR4F6, MGAT1, RASSF2, IGHV3-43, ICAM3, ABTB1, AC008984.5, MOB3A, CH17-224D4.1, HRH2, USP17L13, PIK3R5, FCHO1, IGKV1D-27, CHIT1
